UDP-N-acetylgalactosamine transmembrane transporter activity
Sus scrofa, Gene Ontology annotations

Enables the transfer of a N-acetylgalactosamine from one side of a membrane to the other. N-acetylgalactosamine is a substance composed of N-acetylgalactosamine, a common structural unit of oligosaccharides, in glycosidic linkage with uridine diphosphate.

Identifier: GO:0005463
Parent terms: is a pyrimidine nucleotide-sugar transmembrane transporter activity
Aspect: molecular function
Evidence codes: IBA biological aspect of ancestor

Genes annotated directly (3):
- Q15B89: enables, IBA
- SLC35D2 (solute carrier family 35 member D2): enables, IBA
- SLC35D1 (solute carrier family 35 member D1): enables, IBA
